Organism: Saccharomyces cerevisiae S288C
Source: Gene Ontology annotations
Aspect: biological process
Evidence codes: IBA biological aspect of ancestor; IMP mutant phenotype

Genes annotated directly (2):
- NDC1 (Ndc1p): involved in, IBA
- NBP1 (Nbp1p): involved in, IMP PMID:21785410

Further genes annotated to more specific terms (2):
BBP1, MPS2

GO term: spindle pole body localization
Any process in which a spindle pole body is transported to, or maintained in, a specific location. A spindle pole body is a type of microtubule organizing center found in fungal cells.
Identifier: GO:0070631
Synonyms: spindle pole body localisation
Parent terms: is a cellular localization; is a microtubule organizing center localization
Child terms with annotated genes: mitotic spindle pole body localization (2)
